chemical compound excretion: increased rate (rhodamine 6G)
Nakaseomyces glabratus CBS 138, Candida Genome Database phenotype annotations

Parent terms: is a chemical compound excretion: increased rate

Genes whose perturbation gives this phenotype (1):
- IPI1 (Ipi1p): gain of function, haploid, classical genetics PMID:39863615
